Kinase: MAPKAPK5 (MAPK activated protein kinase 5)
Species: Homo sapiens
Database: KEA3, PhosphoSitePlus 2021 library
Content: substrates from PhosphoSitePlus

Substrates (6):
DNAJB1 KALRN RHEB SEPTIN8 TH TP53
